SLC39A1
Homo sapiens, miEAA, NPInter mature

microRNAs (15):
hsa-miR-223-3p, hsa-miR-637, hsa-miR-552-3p, hsa-miR-186-3p, hsa-miR-623, hsa-miR-4290, hsa-miR-3121-3p, hsa-miR-935, hsa-miR-4268, hsa-miR-877-3p, hsa-miR-635, hsa-miR-10b-3p, hsa-miR-4320, hsa-miR-376a-5p, hsa-miR-3163
